Organism: Homo sapiens
Source: Orphanet rare diseases and associated genes

Associated genes (1):
- TAPT1 (transmembrane anterior posterior transformation 1): disease-causing germline mutation(s), PMID:26365339

Disease: Complex lethal osteochondrodysplasia
A rare, genetic, primary bone dysplasia with decreased bone density characterized by fetal lethality, severe hypomineralization of the entire skeleton, barrel shaped thorax with short ribs, multiple intrauterine fractures of ribs and long bones, ascites, pleural effusion, and ventriculomegaly. Variable congenital developmental anomalies affecting the brain, lungs, and kidneys have also been associated.
Identifier: ORPHA:457378
Parent terms: is a Primary bone dysplasia with decreased bone density; is a Ciliopathy
